Transcription factor: Zkscan17 (zinc finger with KRAB and SCAN domains 17)
Species: Mus musculus
Database: DoRothEA, low-confidence levels D and E
Confidence scale: A (highest, curated) to E (lowest, predicted from motifs or co-expression)

Confidence E, positive mode of regulation (416):
4933427D14Rik Abcd4 Abi2 Acd Acox1 Ahdc1 Aifm1 Akap8l Akr1b1 Akt2 Alms1 Angel1 Ankrd10 Ankrd16 Ankrd6 Anks3 Ap2a2 Apbb1 Arfgap1 Arhgap17 Arhgap21 Arhgef7 Armcx1 Armcx2 Armcx4
Arnt Asxl1 Atn1 Atp5f1b Atp5mc3 Atp8b2 Atp9b Atxn2 Atxn2l AW554918 Bbs4 Bbs5 BC034090 Bdh2 Bend5 Bfar Bicc1 Bicd1 Brsk1 Caml Caprin2 Casc3 Cbfa2t2 Cbx7 Ccdc149
Ccdc93 Ccnb1ip1 Ccni Cdan1 Cdk14 Cenpv Cep131 Cep164 Cep68 Cep95 Cers5 Cfap36 Cfap69 Cfap91 Cirbp Ciz1 Clcn6 Clip3 Cmtr1 Cmya5 Cnnm3 Cnot3 Cntrob Cog1 Cplane1
Cpne1 Cramp1 Crebbp Crim1 Crtc2 Crtc3 Cry2 Cryzl1 Csnk1e Ctc1 Ctsf Dbi Dcaf8 Dclk2 Dcun1d4 Ddhd1 Ddx51 Dele1 Dennd1a Dennd5a Dennd5b Dhps Dip2a Dlat Dld
Dmtf1 Dmtf1l Dnajc18 Dnhd1 Dph1 Drd4 Dscaml1 Dtx3 Dvl2 Dzip1l Ebf4 Egfl8 Eid2b Eif2d Eif3f Eif4a2 Eif4enif1 Elp2 Emsy Endov Enkd1 Eno2 Ep400 Exoc3 Ezh1
Fam110b Fam193b Fbxo17 Fbxo31 Fitm2 Flt3l Fmnl3 Fnbp4 Foxj3 Fra10ac1 Frs3 Fzr1 Gabbr1 Gak Gatad1 Gatad2b Gdi1 Gga3 Ggt7 Gnl1 Gon4l Gprasp1 Gpsm1 Gramd1a Grb10
Gtf2ird2 Gtpbp1 H6pd Haus5 Hdac7 Hexa Hmbox1 Hps4 Iah1 Ica1l Ift122 Ift140 Inpp4a Inpp5e Ints11 Kansl3 Kat8 Kctd13 Kif7 Kiz Kmt2a Krabd3 L3mbtl1 L3mbtl3 Larp6
Las1l Ldb1 Lemd2 Leng8 Lmbr1l Lrch3 Lrrc27 Lrrc37a Lrrc49 Ltbp3 Lzts2 Mafk Maml1 Map2k5 Map2k7 Map3k12 Map3k3 Mapk8ip3 Mark4 Mast2 Mau2 Max Mbd1 Mc1r Mcrip1
Mecp2 Med12 Med15 Mettl22 Mgst1 Micu3 Mllt6 Mov10 Mrnip Mtch2 Mtr Mxra8 Myef2 Myo9b N4bp2l1 Ncbp3 Nckap5l Nelfa Nfatc4 Nfkbil1 Nisch Nktr Nlgn2 Nono Nop53
Nphp1 Nphp3 Nphp4 Nsd3 Numa1 Ogfr P3h1 Pabpc4 Parp6 Patz1 Paxbp1 Pcbp2 Pcif1 Pcm1 Pfdn5 Pgk1 Phc1 Phf1 Phf10 Phf2 Phf21a Phf8 Phldb3 Pi4kb Pias3
Pkn1 Pkp4 Plcg1 Plekhh2 Plppr2 Pml Pnisr Pofut2 Pogz Poll Polr1e Polr2f Pomt1 Pou6f1 Ppm1m Prpf40b Ptdss2 Pxn R3hdm2 Rab11fip3 Rab34 Rabl2 Ranbp10 Rbm19 Rbm5
Rbms2 Rbmx Rbmx2 Rbmxl1 Reps1 Retsat Rex2 Rftn1 Rgl2 Rimklb Ripor1 Rnf114 Rnf44 Rpain Rpl24 Rufy2 Rxrb Safb Safb2 Sat2 Scmh1 Secisbp2 Sestd1 Sf3a2 Sfi1
Sfswap Sgsm2 Shf Shfl Sin3b Slc12a4 Slc25a27 Slc25a29 Slc29a1 Slc61a1 Slc6a16 Smpd4 Smurf2 Snrpn Sox13 Srrm1 Stard3 Stat5b Strada Stx18 Sun1 Supt5 Tbc1d17 Tbkbp1 Tcea2
Tcf25 Tctn1 Tctn2 Tdrp Tecta Tgif2 Thoc1 Thoc5 Timm9 Tjap1 Tlcd5 Tmem231 Tmem240 Tmem67 Tmem8b Tnrc6c Traf5 Trmt44 Trpc1 Tspan4 Ttbk2 Ttc17 Ttc28 Ttll3 Ttyh2
Tubb4b Tubg2 Tulp3 Ube2i Ubxn1 Ulk1 Unkl Uqcrfs1 Usp11 Usp20 Vps13c Wbp1 Wdr19 Wdr54 Wdr59 Wdr6 Wdr70 Wdr90 Wdtc1 Xab2 Xpc Ypel4 Zbtb10 Zcchc14 Zcchc7
Zdhhc17 Zeb1 Zfp160 Zfp316 Zfp346 Zfp445 Zfp512 Zfp523 Zfp534 Zfp641 Zfp647 Zfp760 Zfp820 Zfp853 Zfp9 Zfp942 Zfp943 Zfp944 Zfp945 Zfp946 Zfp947 Zfp978 Zfp979 Zfp980 Zfp981
Zfp984 Zfp985 Zfp986 Zfp987 Zfp988 Zfp989 Zfp990 Zfp991 Zfp992 Zfp993 Zfp994 Zfp995 Zkscan1 Zkscan14 Zkscan16 Zscan18
